GO term: nascent polypeptide-associated complex
Species: Rattus norvegicus
Database: Gene Ontology annotations
Description: A heterodimeric protein complex that can reversibly bind to ribosomes, and is located in direct proximity to newly synthesized polypeptide chains as they emerge from the ribosome.
Identifier: GO:0005854
Synonyms: NAC; NACA
Parent terms: is a protein-containing complex; part of cytoplasm
Aspect: cellular component
Evidence codes: IBA biological aspect of ancestor; IEA electronic annotation; ISO sequence orthology

Genes annotated directly (5):
- Btf3 (basic transcription factor 3): part of, IBA; ISO
- Nacad (NAC alpha domain containing): part of, IEA
- Btf3l6 (basic transcription factor 3 like 6): part of, IBA
- Naca (nascent polypeptide associated complex subunit alpha): part of, IEA; ISO
- Btf3l9 (basic transcription factor 3 like 9): part of, IBA; ISO
